Organism: Rattus norvegicus
Source: Gene Ontology annotations
Aspect: cellular component
Evidence codes: IBA biological aspect of ancestor; IEA electronic annotation; ISO sequence orthology; ISS sequence or structural similarity

Genes annotated directly (7):
- Eri1 (exoribonuclease 1): part of, ISS; ISO
- Lsm11 (LSM11, U7 small nuclear RNA associated): part of, ISO
- Slbp (stem-loop histone mRNA binding protein): part of, IBA; IEA; ISO
- Slbpl (stem-loop binding protein like): part of, IBA
- Snrpb (small nuclear ribonucleoprotein polypeptides B and B1): part of, IEA; ISO
- Syncrip (synaptotagmin binding, cytoplasmic RNA interacting protein): part of, ISS; ISO
- Ybx1 (Y box binding protein 1): part of, ISS; ISO

GO term: histone pre-mRNA 3'end processing complex
A ribonucleoprotein that binds to specific sites in, and is required for cleavage of, the 3'-end of histone pre-mRNAs. The complex contains the U7 snRNP and additional proteins, including the stem-loop binding protein (SLBP) and the exonuclease 3'hExo/Eri-1.
Identifier: GO:0071204
Synonyms: histone 3'end pre-mRNA complex
Parent terms: is a nuclear protein-containing complex; is a ribonucleoprotein complex
